# clathrin coat of trans-Golgi network vesicle

Organism: Schizosaccharomyces pombe
Source: Gene Ontology annotations
Aspect: cellular component
Evidence codes: IEA electronic annotation

A clathrin coat found on a vesicle of the trans-Golgi network.

Genes annotated directly (2):
- chc1 (clathrin heavy chain Chc1): part of, IEA
- clc1 (clathrin light chain Clc1): part of, IEA

Further genes annotated to more specific terms (8):
- apl1 (AP-2 adaptor complex subunit Apl1)
- apl2 (AP-1 adaptor complex beta subunit Apl2)
- apl3 (AP-2 adaptor complex subunit Alp3)
- apl4 (AP-1 complex subunit gamma)
- apm1 (AP-1 complex subunit mu)
- apm4 (AP-2 adaptor complex subunit Apm4)
- aps2 (AP-2 adaptor complex subunit Aps2)
- vas2 (AP-1 complex subunit sigma)

Identifier: GO:0030130
Synonyms: clathrin coat of TGN vesicle
Parent terms: is a clathrin vesicle coat; part of Golgi apparatus; part of trans-Golgi network transport vesicle membrane
Child terms with annotated genes: AP-1 adaptor complex (8)
